Organism: Homo sapiens
Source: DSigDB
Evidence: text mining of abstracts

Genes named with it (1):
- CDT1 (chromatin licensing and DNA replication factor 1): PMID 22725663, 20538723, 20238375, 21343347, 21343347, 19837159

Compound: Talinolol
